Transcription factor: ZNF155 (zinc finger protein 155)
Species: Homo sapiens
Database: ChEA3 tissue library, muscle
Content: genes co-expressed with the factor in samples of this tissue

Co-expressed genes (300):
ZNF223 C5orf15 SNX6 RBBP9 LDAH GTF2H1 NECAP1 UBLCP1 TMEM263 RDH11 TMX3 SLC39A6 M6PR SS18 ADAM10 DIMT1 TCEAL8 ANKRA2 TOPORS VPS41 UFM1 MAP9 ARFIP1 METTL4 TMCO1
RIMOC1 ARPC5 RBBP8 KIAA1586 ARL13B PALM2AKAP2 LCA5 UTP3 SLC39A9 ANKRD49 ORMDL1 CALU XRN2 PHTF1 ETAA1 COMMD2 REEP3 EIF5A2 RAP1GDS1 GDI2 BBS12 MTMR2 TXNDC12 ASB7 ZNF222
SRP54 CFAP97 ZFP69B DPY19L1 EXTL2 SEC31A CTC-359D24.3 CPSF3 TARS1 PSD3 ELMOD2 CFAP20 NIPA2 MANEA DTD2 EIF2S2 DCAF17 GSKIP EDA2R CETN2 CSNK1G3 C1GALT1C1 NUDT5 CCDC112 STT3A
UBA3 CISD2 ADD3 KIAA0753 RARS1 BBS10 TMEM167A LSM1 C14orf119 DYNC1I2 GTF2E2 BBS7 STARD3NL TOM1L1 DUSP12 LZTFL1 SLC71A1 ACTR3 ABI1 TM9SF2 SEPTIN2 SLC35B3 RAB11A FIP1L1 TMED10
ZNF112 ALG8 ZNF300 ZNF582 TAF1B BCAT1 TWF1 TRPC1 SLC9B2 TMTC3 PIGK FZD6 TMEM183A POC5 SMARCAD1 TRIT1 CDC123 DCAF13 SPIN3 FAM3C TAX1BP1 ZNF184 PDCD10 MINPP1 FAF2
SKA2 SACM1L VPS4B PRPF40A ZFP69 ZBED11 PIGM ZNF354A ZNF35 ENOPH1 TIMM10B IFT80 RP11-717K11.2 TXNDC9 PRKCI YPEL5 AMMECR1 MSMO1 POGLUT1 KYAT3 NSUN3 AZI2 LRRCC1 AC011290.5 ZMPSTE24
SEPTIN7 COPB1 ZUP1 ZFR RP2 TCEA1 PGBD1 MESD COQ10B COPB2 ZDHHC13 SLC39A10 TMEM41B ARL3 IKBIP ARFGAP3 C4orf46 SH3BGRL IFT74 TMEM267 SNX7 CEP120 AP3M1 ARL1 ZMAT3
STX2 BCL10 CYP51A1 ACTL6A DYRK3 PGM3 FRS2 ZNF287 KIF2A DSTNP1 STAM2 PAFAH1B2 FAM76B JKAMP ERP44 TMEM50A LRRC8D TLCD5 AP1AR FADS1 ZNF280C WWC2 GNG10 ATP11C PDCL
ZNF597 COMMD8 RBM45 HSD17B12 GOLM2 RBMX2 SSR1 TRIP4 SSB NAT1 SENP1 ITGB1 CAPZA1 PIP4K2A BTBD10 TMED2 CMTM1 CSTF3 RP11-598P20.3 AP3B1 DNAJC3 CDC23 LEPROT SDAD1 IDH1
SPIN1 REXO2 ZSCAN12 GLS CEP290 CAPRIN1 SSR3 SAR1A HSPA13 CHIC2 YIPF5 DNAI3 SARNP TDG TBCEL ADAMTS6 UBP1 HPS5 RAB28 SHOC2 BNIP3L TMA16 ARB2A TIGD6 HIF1A
PRRC1 TRIM37 KRCC1 ZSCAN16 BDH2 DNAJC8 ATF6 TVP23B RPL35P6 HS2ST1 SCFD1 SMARCE1 GNG12 SPTLC1 MAP4K5 GLT8D1 THG1L DNALI1 ZNF286A PPP4R1 SLC31A1 ASCC3 MGAT2 ALG2 ERP29
DHX15 RARS2 CMTM6 MYL12B CHMP5 NARS1 KLHL42 PABPC5 OSTC ZC2HC1A DYNLT3 TAF2 SLC25A14 PDCD6IP SMIM10 CDK14 POLR1F NIFK RSU1 MAP3K7 ADSS2 POGLUT2 RP11-397J20.1 BTN2A2 GNPDA2
